GO term: DNA replication, Okazaki fragment processing
Species: Homo sapiens
Database: Gene Ontology annotations
Description: The DNA metabolic process, occurring during lagging strand synthesis, by which RNA primers are removed from Okazaki fragments, the resulting gaps filled by DNA polymerization, and the ends ligated to form a continuous strand.
Identifier: GO:0033567
Parent terms: is a DNA metabolic process; part of lagging strand elongation
Child terms with annotated genes: Okazaki fragment processing involved in mitotic DNA replication (1)
Aspect: biological process
Evidence codes: IDA direct assay

Genes annotated directly (1):
- DNA2 (DNA replication helicase/nuclease 2): involved in, IDA PMID:22570407

Further genes annotated to more specific terms (1):
LIG1
